Organism: Saccharomyces cerevisiae S288C
Source: Gene Ontology annotations
Aspect: biological process
Evidence codes: IDA direct assay; IGI genetic interaction; IMP mutant phenotype

Genes annotated directly (21):
- ASC1 (40S ribosomal protein RACK1 ASC1): involved in, IMP PMID:28956756
- CDC48 (AAA family ATPase CDC48): involved in, IMP PMID:22505030
- CRT10 (Crt10p): involved in, IGI with MMS1 (has input RNAcentral:URS000061F377_559292) PMID:25534857; IMP (has input RNAcentral:URS000061F377_559292) PMID:25534857
- DIS3 (exosome catalytic subunit DIS3): involved in, IMP PMID:19481524
- DOM34 (ribosome dissociation factor DOM34): involved in, IMP PMID:19481524; IDA PMID:21102444
- FAP1 (Fap1p): involved in, IDA PMID:36113412
- FPR1 (peptidylprolyl isomerase FPR1): involved in, IDA PMID:36113412
- HBS1 (ribosome dissociation factor GTPase HBS1): involved in, IMP PMID:19481524; IDA PMID:21102444
- HEL2 (E3 ubiquitin-protein ligase HEL2): involved in, IDA PMID:30718516; IDA PMID:30893611
- MAG2 (RING-type E3 ubiquitin transferase MAG2): involved in, IDA PMID:30893611
- MMS1 (Mms1p): involved in, IMP PMID:19390089
- NPL4 (nuclear protein localization protein 4): involved in, IMP PMID:22505030
- RPS3 (40S ribosomal protein uS3 RPS3): involved in, IMP PMID:28956756
- RPT2 (proteasome regulatory particle base subunit RPT2): involved in, IMP PMID:22505030
- RPT6 (proteasome regulatory particle base subunit RPT6): involved in, IMP PMID:22505030
- RSP5 (NEDD4 family E3 ubiquitin-protein ligase): involved in, IDA PMID:30893611
- RTT101 (cullin RTT101): involved in, IMP PMID:19390089; IMP PMID:22505030
- SKI7 (Ski7p): involved in, IMP PMID:19481524
- SMU2 (Smu2p): involved in, IDA PMID:36113412
- UFD1 (polyubiquitin-binding protein UFD1): involved in, IMP PMID:22505030
- XRN1 (chromatin-binding exonuclease XRN1): involved in, IMP PMID:19481524

Complexes and other annotated entities (1):
- MMS2-UBC13 ubiquitin ligase complex: involved in, IDA PMID:36113412

GO term: nonfunctional rRNA decay
An rRNA catabolic process that results in the targeted detection and degradation of aberrant rRNAs contained within translationally defective ribosomes, thereby acting as a quality-control system.
Identifier: GO:0070651
Parent terms: is a rRNA catabolic process
